Organism: Homo sapiens
Source: Enrichr library GO Biological Process 2026
Set type: genes annotated to a Gene Ontology biological process
Resource: http://www.geneontology.org/

Genes (41):
- ADIPOQ (adiponectin, C1Q and collagen domain containing)
- ARRDC3 (arrestin domain containing 3)
- ARRDC4 (arrestin domain containing 4)
- AZIN2 (antizyme inhibitor 2)
- B3GAT3 (beta-1,3-glucuronyltransferase 3)
- BCAS3 (BCAS3 microtubule associated cell migration factor)
- BMI1 (BMI1 proto-oncogene, polycomb ring finger)
- CHTF18 (chromosome transmission fidelity factor 18)
- CHTF8 (chromosome transmission fidelity factor 8)
- CHTOP (chromatin target of PRMT1)
- CIB1 (calcium and integrin binding 1)
- CIMAP3 (ciliary microtubule associated protein 3)
- CREB3 (cAMP responsive element binding protein 3)
- DSCC1 (DNA replication and sister chromatid cohesion 1)
- DSTYK (dual serine/threonine and tyrosine protein kinase)
- FGFR4 (fibroblast growth factor receptor 4)
- FXN (frataxin)
- HNRNPU (heterogeneous nuclear ribonucleoprotein U)
- LMO4 (LIM domain only 4)
- MAGEA2 (MAGE family member A2)
- MAGEC2 (MAGE family member C2)
- MAPK14 (mitogen-activated protein kinase 14)
- MAPK3 (mitogen-activated protein kinase 3)
- MAPK8 (mitogen-activated protein kinase 8)
- MID1IP1 (MID1 interacting protein 1)
- NHEJ1 (non-homologous end joining factor 1)
- PABPN1 (poly(A) binding protein nuclear 1)
- PHACTR4 (phosphatase and actin regulator 4)
- PLSCR1 (phospholipid scramblase 1)
- POLG2 (DNA polymerase gamma 2, accessory subunit)
- RFC2 (replication factor C subunit 2)
- RFC3 (replication factor C subunit 3)
- RFC4 (replication factor C subunit 4)
- RFC5 (replication factor C subunit 5)
- RPS2 (ribosomal protein S2)
- SETMAR (SET and mariner transposase domain methyltransferase)
- SSBP1 (single stranded DNA binding protein 1)
- STX4 (syntaxin 4)
- XRCC4 (X-ray repair cross complementing 4)
- ZNF16 (zinc finger protein 16)
- ZNF622 (zinc finger protein 622)

Set: Positive Regulation of Catalytic Activity (GO:0043085)
